microtubule motor activity
Xenopus laevis, Gene Ontology annotations

A motor activity that generates movement along a microtubule, driven by ATP hydrolysis.

Identifier: GO:0003777
Synonyms: ATP-dependent microtubule motor activity
Parent terms: is a cytoskeletal motor activity; is a polypeptide conformation or assembly isomerase activity; is a ATP-dependent activity
Child terms with annotated genes: minus-end-directed microtubule motor activity (9); plus-end-directed microtubule motor activity (4)
Aspect: molecular function
Evidence codes: IEA electronic annotation; IMP mutant phenotype

Genes annotated directly (2):
- kif11.S (kinesin family member 11 S homeolog): enables, IMP PMID:15583027; IEA
- kif11.L (kinesin family member 11 L homeolog): enables, IMP PMID:15583027; IEA

Genes annotated directly: enables, IEA (51):
- kif5a.L (kinesin family member 5A L homeolog)
- kif3c.S (kinesin family member 3C S homeolog)
- kif1a.S (kinesin family member 1A S homeolog)
- kif19.S (kinesin family member 19 S homeolog)
- kif26b.S (kinesin family member 26B S homeolog)
- kifc1.L (kinesin family member C1 L homeolog)
- kif5c.L (kinesin family member 5C L homeolog)
- kif3a.L (kinesin family member 3A L homeolog)
- kif22.L (kinesin family member 22 L homeolog)
- kif18a.L (kinesin family member 18A L homeolog)
- kif18b.L (kinesin family member 18B L homeolog)
- kif14l.L (kinesin family member 14 like L homeolog)
- kif5a.S (kinesin family member 5A S homeolog)
- kifc3.S (kinesin family member C3 S homeolog)
- kif2a.S (kinesin heavy chain member 2A S homeolog)
- cenpe.L (centromere protein E L homeolog)
- kif9.S (kinesin family member 9 S homeolog)
- kif7.L (kinesin family member 7 L homeolog)
- kif13b.S (kinesin family member 13B S homeolog)
- kif1a.L (kinesin family member 1A L homeolog)
- kif5b.L (kinesin family member 5B L homeolog)
- kif13a.S (kinesin family member 13A S homeolog)
- kif20a.S (kinesin family member 20A S homeolog)
- kif24.L (kinesin family member 24 L homeolog)
- kif3a.S (kinesin family member 3A S homeolog)
- kif3b.L (kinesin family member 3B L homeolog)
- kif1c.S (kinesin family member 1C S homeolog)
- kif2a.L (kinesin heavy chain member 2A L homeolog)
- stard9.L (StAR related lipid transfer domain containing 9 L homeolog)
- kif5c.S (kinesin family member 5C S homeolog)
- kif20a.L (kinesin family member 20A L homeolog)
- kif14.L (kinesin family member 14 L homeolog)
- kifc3.L (kinesin family member C3 L homeolog)
- kif23.L (kinesin family member 23 L homeolog)
- kif13b.L (kinesin family member 13B L homeolog)
- kif3b.S (kinesin family member 3B S homeolog)
- kif20b.S (kinesin family member 20B S homeolog)
- kif1b.L (kinesin family member 1B L homeolog)
- kif5b.S (kinesin family member 5B S homeolog)
- kif2c.S (kinesin family member 2C S homeolog)
- kif16b.L (kinesin family member 16B L homeolog)
- kif4a.S (kinesin family member 4A S homeolog)
- kif18b.S (kinesin family member 18B S homeolog)
- kif26a.L (kinesin family member 26A L homeolog)
- kif26a.S (kinesin family member 26A S homeolog)
- kif17.L (kinesin family member 17 L homeolog)
- kif23.S (kinesin family member 23 S homeolog)
- kif3c.L (kinesin family member 3C L homeolog)
- kif2c.L (kinesin family member 2C L homeolog)
- kif22.S (kinesin family member 22 S homeolog)
- XB5953084.L (provisional ortholog of kinesin family member 20A L homeolog)

Further genes annotated to more specific terms (9):
- dnah1.L (dynein axonemal heavy chain 1 L homeolog)
- dnah11.L (dynein axonemal heavy chain 11 L homeolog)
- dnah12.L (dynein, axonemal, heavy chain 12 L homeolog)
- dnah14.L (dynein axonemal heavy chain 14 L homeolog)
- dnah3.S (dynein axonemal heavy chain 3 S homeolog)
- dnah5.L (dynein axonemal heavy chain 5 L homeolog)
- dnah6.S (dynein, axonemal, heavy chain 6 S homeolog)
- dnah9.S (dynein, axonemal, heavy chain 9 S homeolog)
- dync1h1.L (dynein cytoplasmic 1 heavy chain 1 L homeolog)
